# calcium channel activity (GO:0005262)

Organism: Mus musculus
Source: miEAA, GO Annotations indirect mature

microRNAs (81):
- mmu-miR-5101
- mmu-miR-675-3p
- mmu-miR-30e-5p
- mmu-miR-200b-3p
- mmu-miR-34b-5p
- mmu-miR-451a
- mmu-miR-467f
- mmu-miR-297b-5p
- mmu-miR-3094-5p
- mmu-miR-301b-3p
- mmu-miR-3473b
- mmu-miR-3083-5p
- mmu-miR-5127
- mmu-miR-339-5p
- mmu-miR-136-5p
- mmu-miR-200a-3p
- mmu-miR-216a-5p
- mmu-miR-882
- mmu-miR-9-5p
- mmu-miR-1943-5p
- mmu-miR-194-5p
- mmu-miR-466a-5p
- mmu-miR-26a-5p
- mmu-miR-466e-5p
- mmu-miR-3097-5p
- mmu-miR-362-3p
- mmu-miR-425-5p
- mmu-miR-324-3p
- mmu-miR-466i-5p
- mmu-miR-466q
- mmu-miR-149-5p
- mmu-miR-760-5p
- mmu-miR-129-1-3p
- mmu-miR-1187
- mmu-miR-190a-5p
- mmu-miR-883b-5p
- mmu-miR-466k
- mmu-miR-129-2-3p
- mmu-miR-185-5p
- mmu-miR-511-3p
- mmu-miR-466p-5p
- mmu-miR-669c-3p
- mmu-miR-466d-5p
- mmu-miR-466i-3p
- mmu-miR-3065-5p
- mmu-miR-181a-5p
- mmu-miR-15a-5p
- mmu-miR-19b-3p
- mmu-miR-742-3p
- mmu-miR-150-5p
- mmu-miR-3473a
- mmu-miR-541-5p
- mmu-miR-3110-5p
- mmu-miR-1199-5p
- mmu-miR-24-3p
- mmu-miR-3078-5p
- mmu-miR-297c-5p
- mmu-miR-592-5p
- mmu-miR-362-5p
- mmu-miR-543-3p
- mmu-miR-1896
- mmu-miR-1198-5p
- mmu-miR-466n-5p
- mmu-let-7b-5p
- mmu-miR-544-5p
- mmu-miR-466f-3p
- mmu-miR-297a-5p
- mmu-miR-340-5p
- mmu-miR-758-3p
- mmu-miR-223-3p
- mmu-miR-466l-5p
- mmu-miR-1981-5p
- mmu-miR-204-5p
- mmu-miR-5125
- mmu-miR-1971
- mmu-miR-17-5p
- mmu-miR-7b-5p
- mmu-miR-3085-3p
- mmu-miR-216b-5p
- mmu-miR-329-3p
- mmu-miR-3064-5p
